Disease: SHOX-related short stature
Species: Drosophila melanogaster
Database: Alliance of Genome Resources disease annotations
Description: A bone development disease characterized by height below the third percentile for chronological age that has material basis in mutation in the SHOX gene or the SHOXY gene on chromosomes Xp22.33 and Yp11.2, respectively.
Identifier: DOID:0112120
Synonyms: idiopathic familial short stature; ISS
Parent terms: is a monogenic disease; is a bone development disease; is a Growth Disorders
Evidence codes: IEA electronic annotation

Associated genes (1):
- CG34367 (uncharacterized protein): implicated via orthology, IEA based on SHOX (Hsa)
